Organism: Homo sapiens
Source: Alliance of Genome Resources disease annotations
Evidence codes: IAGP association of genotype and phenotype; IDA direct assay; IEA electronic annotation; IEP expression pattern; IMP mutant phenotype

Associated genes (99):
- ADAM33 (ADAM metallopeptidase domain 33): implicated, IAGP PMID:15298558; IAGP PMID:18778489
- ANG (angiogenin): marker, IEP PMID:19178538
- ANXA1 (annexin A1): marker, IEP PMID:22279949
- BDKRB1 (bradykinin receptor B1): marker, IEP PMID:12165532
- BDKRB2 (bradykinin receptor B2): implicated, IMP PMID:11149999; IDA PMID:1890650
- BDNF (brain derived neurotrophic factor): marker via orthology, IEA based on Bdnf (Rno) | implicated, IAGP PMID:21723144
- C3 (complement C3): marker via orthology, IEA based on C3 (Rno) | marker, IEP PMID:20109314; IEP PMID:19593977
- C3AR1 (complement C3a receptor 1): marker, IEP PMID:18538384
- C4A (complement C4A (Chido/Rodgers blood group)): implicated, IAGP PMID:16879240
- C5AR1 (complement C5a receptor 1): marker, IEP PMID:18538384
- CASP1 (caspase 1): marker, IEP PMID:12396474
- CCL1 (C-C motif chemokine ligand 1): marker, IEP PMID:17982926
- CCL11 (C-C motif chemokine ligand 11): marker, IEP PMID:16120080; IEP PMID:17999785 | marker via orthology, IEA based on Ccl11 (Rno)
- CCL13 (C-C motif chemokine ligand 13): marker via orthology, IEA based on Ccl11 (Rno)
- CCL17 (C-C motif chemokine ligand 17): marker, IEP PMID:17517104
- CCL20 (C-C motif chemokine ligand 20): marker, IEP PMID:16702571
- CCL22 (C-C motif chemokine ligand 22): marker, IEP PMID:17517104
- CCL24 (C-C motif chemokine ligand 24): implicated, IAGP PMID:15580493 | marker, IEP PMID:17982926
- CCL26 (C-C motif chemokine ligand 26): marker, IEP PMID:24989688 | implicated, IAGP PMID:15580493
- CCL4 (C-C motif chemokine ligand 4): marker, IEP PMID:19786211
- CCL7 (C-C motif chemokine ligand 7): marker, IEP PMID:17982926
- CCL8 (C-C motif chemokine ligand 8): marker, IEP PMID:20625511
- CCR2 (C-C motif chemokine receptor 2): implicated, IAGP PMID:17135764
- CCR3 (C-C motif chemokine receptor 3): marker via orthology, IEA based on Ccr3 (Rno) | implicated, IAGP PMID:17135764 | marker, IEP PMID:17156343
- CD14 (CD14 molecule): implicated, IAGP PMID:16950285; IAGP PMID:20109306
- CD28 (CD28 molecule): marker, IEP PMID:21356099
- CD8A (CD8 subunit alpha): marker, IEP PMID:24639246
- CDC42 (cell division cycle 42): marker, IEP PMID:19432938
- CDHR3 (cadherin related family member 3): implicated, IAGP PMID:34076350
- CRHR1 (corticotropin releasing hormone receptor 1): marker, IEP PMID:17597629
- CRHR2 (corticotropin releasing hormone receptor 2): marker, IEP PMID:17597629
- CRLF2 (cytokine receptor like factor 2): marker, IEP PMID:21978707
- CTLA4 (cytotoxic T-lymphocyte associated protein 4): marker, IEP PMID:17625281
- CX3CL1 (C-X3-C motif chemokine ligand 1): marker, IEP PMID:14657873
- CXCL6 (C-X-C motif chemokine ligand 6): marker, IEP PMID:20659080
- CYP27B1 (cytochrome P450 family 27 subfamily B member 1): marker, IEP PMID:27618536
- CYP2D6 (cytochrome P450 family 2 subfamily D member 6 (gene/pseudogene)): implicated, IAGP PMID:20088379
- CYSLTR1 (cysteinyl leukotriene receptor 1): implicated, IMP PMID:18946234 | marker, IEP PMID:16689996
- CYSLTR2 (cysteinyl leukotriene receptor 2): marker, IEP PMID:16689996
- FCER1A (Fc epsilon receptor Ia): marker, IEP PMID:20650300
- FIS1 (fission, mitochondrial 1): marker via orthology, IEA based on Fis1 (Rno)
- GLCCI1 (glucocorticoid induced 1): implicated, IAGP PMID:30256538
- GSDMB (gasdermin B): implicated, IAGP PMID:34076350
- HDC (histidine decarboxylase): implicated, IAGP PMID:20608921 | marker via orthology, IEA based on Hdc (Rno)
- HGF (hepatocyte growth factor): implicated, IAGP PMID:20416453
- HLA-DQA1 (major histocompatibility complex, class II, DQ alpha 1): implicated, IAGP PMID:14990915
- HLA-DQB1 (major histocompatibility complex, class II, DQ beta 1): implicated, IAGP PMID:14990915
- IL10 (interleukin 10): marker, IEP PMID:23168151
- IL13 (interleukin 13): implicated, IAGP PMID:20484924; IAGP PMID:20358028 | marker via orthology, IEA based on Il13 (Rno)
- IL16 (interleukin 16): marker, IEP PMID:18254318
- IL17A (interleukin 17A): marker, IEP PMID:20506642; IEP PMID:19672092; IEP PMID:23613503 | implicated, IDA PMID:19927541
- IL18 (interleukin 18): marker, IEP PMID:17323858; IEP PMID:15934281
- IL1B (interleukin 1 beta): marker, IEP PMID:10224452; IEP PMID:11197112; IEP PMID:33115854 | implicated, IAGP PMID:14533660 | marker via orthology, IEA based on Il1b (Rno)
- IL1RN (interleukin 1 receptor antagonist): implicated, IAGP PMID:14533660; IAGP PMID:16549749 | marker, IEP PMID:15178892; IEP PMID:10224452
- IL2 (interleukin 2): implicated, IAGP PMID:16333313
- IL22 (interleukin 22): marker, IEP PMID:21535180
- IL22RA1 (interleukin 22 receptor subunit alpha 1): implicated, IAGP PMID:19393422
- IL23R (interleukin 23 receptor): implicated, IAGP PMID:23696856
- IL33R (interleukin 33 receptor): marker, IEP PMID:19671251
- IL4 (interleukin 4): marker, IEP PMID:12787306 | marker via orthology, IEA based on Il4 (Rno)
- IL4R (interleukin 4 receptor): implicated, IAGP PMID:15564773
- IL6 (interleukin 6): marker, IEP PMID:33115854
- IL9 (interleukin 9): marker, IEP PMID:20525149
- LEP (leptin): implicated, IDA PMID:19860581
- LTC4S (leukotriene C4 synthase): marker, IEP PMID:15940133
- MBL2 (mannose binding lectin 2): marker, IEP PMID:23144819 | implicated, IAGP PMID:18831943
- MFN1 (mitofusin 1): marker via orthology, IEA based on Mfn1 (Rno)
- MIF (macrophage migration inhibitory factor): marker, IEP PMID:15053202
- MIR19A (microRNA 19a): marker, IEP PMID:33115854
- MIR614 (microRNA 614): marker, IEP PMID:33115854
- MMP9 (matrix metallopeptidase 9): marker, IEP PMID:23401274
- MS4A2 (membrane spanning 4-domains A2): implicated, IDA PMID:15480314
- MUC5AC (mucin 5AC, oligomeric mucus/gel-forming): marker, IEP PMID:15715404 | marker via orthology, IEA based on Muc5ac (Rno)
- NGF (nerve growth factor): marker, IEP PMID:10224365; IEP PMID:19958603
- NGFR (nerve growth factor receptor): marker, IEP PMID:18647313
- NOD1 (nucleotide binding oligomerization domain containing 1): marker, IEP PMID:20384614
- NOD2 (nucleotide binding oligomerization domain containing 2): implicated, IAGP PMID:12704363
- NOS2 (nitric oxide synthase 2): marker, IEP PMID:18254476
- NTRK1 (neurotrophic receptor tyrosine kinase 1): marker, IEP PMID:18647313
- OPA1 (OPA1 mitochondrial dynamin like GTPase): marker via orthology, IEA based on Opa1 (Rno)
- PCDH1 (protocadherin 1): marker, IEP PMID:26227965
- PRG2 (proteoglycan 2, pro eosinophil major basic protein): marker, IEP PMID:24450586
- PRKRA (protein activator of interferon induced protein kinase EIF2AK2): marker, IEP PMID:22961479
- PTGDR2 (prostaglandin D2 receptor 2): marker, IEP PMID:19230460
- RORA (RAR related orphan receptor A): marker, IEP PMID:33115854
- SCGB3A2 (secretoglobin family 3A member 2): marker, IEP PMID:17218572; IEP PMID:21385388
- SERPINE1 (serpin family E member 1): implicated, IAGP PMID:19063817 | marker, IEP PMID:21711960
- SFTPD (surfactant protein D): implicated, IAGP PMID:19493231
- TAP1 (transporter 1, ATP binding cassette subfamily B member): implicated, IAGP PMID:17982230
- TGFB1 (transforming growth factor beta 1): marker, IEP PMID:18423831
- TLR2 (toll like receptor 2): implicated, IAGP PMID:19763595; IAGP PMID:21493395 | marker, IEP PMID:18219831; IEP PMID:22182736; IEP PMID:26518209
- TLR3 (toll like receptor 3): marker, IEP PMID:26518209
- TLR4 (toll like receptor 4): marker, IEP PMID:22182736
- TLR5 (toll like receptor 5): marker, IEP PMID:26518209
- TLR6 (toll like receptor 6): implicated, IAGP PMID:20815312
- TLR7 (toll like receptor 7): implicated, IAGP PMID:18682521
- TLR8 (toll like receptor 8): implicated, IAGP PMID:18682521
- TNF (tumor necrosis factor): marker, IEP PMID:11197112; IEP PMID:33115854 | implicated, IDA PMID:15120189 | marker via orthology, IEA based on Tnf (Rno)
- VEGFA (vascular endothelial growth factor A): marker, IEP PMID:19178538

Shown not to apply (3):
- HNMT (histamine N-methyltransferase): not implicated, IAGP PMID:17651147
- TAP1 : not implicated, IAGP PMID:12018331
- TLR2 : not implicated, IAGP PMID:19128592

Further genes annotated to more specific terms (69):
ABCB1, ADIPOQ, ALOX5, ALOX5AP, APOA4, BCL2, CAT, CCL2, CCL5, CCR5, CD40, CD40LG, CD86, CHIA, CHIT1, CLEC16A, CMA1, CXCR1, CXCR2, CYP2C19, DNAH5, EDN1, EGR1, EMSY, ERCC1,
F2, F2RL1, FCGR3A, FGA, FLG, GSTO1, GSTP1, HLA-G, HMOX1, ICAM1, IFNG, IFNGR1, IGHE, IL12RB1, IL13RA2, IL17F, IL1A, IL1R1, IL25, IL3, IL5, IRAK4, ITGB2, KDR, LPP,
MMP2, MUC1, NOS3, NPSR1, NR3C1, PON1, PPARG, PRKG1, PTGS1, RNASE3, SCGB1A1, TACR1, TBXA2R, TLR9, TNC, TNS1, TSLP, WDR36, XPC

Disease: rhinitis
A upper respiratory infectious disease which involves irritation and inflammation of the mucous membrane of the nose due to viruses, bacteria or irritants. The inflammation results in generation of excessive amounts of mucus leading to runny nose, as well as nasal congestion and post-nasal drip.
Identifier: DOID:4483
Synonyms: nasal catarrh; rhinitides; runny nose
Parent terms: is a nasal cavity disease; is a Inflammation; is a Respiratory Tract Infections
Child terms with annotated genes: allergic rhinitis (99); chronic rhinitis (1)
